GPR85 (Homo sapiens): relations recorded in MSigDB transcription factor motif sets

GPR85 has its expression controlled by ALX1; CDC5L; CEBPA; CEBPB; CEBPD; FOXJ1; GATA3; HLF; HNF4A; LEF1; NRF1; ONECUT1; PAX2; PAX4; PDX1; POU2F1; POU3F2; SOX9; SPI1; SREBF1; TRAF4; ZEB1; ZIC2; ZIC3.